# detection of lipoteichoic acid

Organism: Rattus norvegicus
Source: Gene Ontology annotations
Aspect: biological process
Evidence codes: ISO sequence orthology

The series of events in which a lipoteichoic acid stimulus is received by a cell and converted into a molecular signal; lipoteichoic acid is a major component of the cell wall of gram-positive bacteria and typically consists of a chain of glycerol-phosphate repeating units linked to a glycolipid anchor.

Genes annotated directly (1):
- Trem2 (triggering receptor expressed on myeloid cells 2): involved in, ISO

Identifier: GO:0070392
Synonyms: detection of LTA
Parent terms: is a detection of molecule of bacterial origin; is a response to lipoteichoic acid
